Organism: Rattus norvegicus
Source: Gene Ontology annotations
Aspect: molecular function
Evidence codes: IEA electronic annotation

Genes annotated directly (3):
- Acaa2 (acetyl-CoA acyltransferase 2): enables, IEA
- Acot8 (acyl-CoA thioesterase 8): enables, IEA
- Acot12 (acyl-CoA thioesterase 12): enables, IEA

Further genes annotated to more specific terms (1):
- Hibch (3-hydroxyisobutyryl-CoA hydrolase)

GO term: short-chain fatty acyl-CoA hydrolase activity
Catalysis of the reaction: a short-chain fatty acyl-CoA + H2O = a short fatty acid + CoA + H+. A short-chain fatty acid has an aliphatic tail of less than 6 carbons.
Identifier: GO:0141126
Parent terms: is a fatty acyl-CoA hydrolase activity
Child terms with annotated genes: 3-hydroxyisobutyryl-CoA hydrolase activity (1)
